Organism: Mus musculus
Source: miEAA, NPInter precursor

microRNAs (1):
- mmu-mir-21a

microRNA set: NONMMUG044121
